GO term: nitric oxide biosynthetic process
Species: Gallus gallus
Database: Gene Ontology annotations
Description: The chemical reactions and pathways resulting in the formation of nitric oxide, nitrogen monoxide (NO), a colorless gas only slightly soluble in water.
Identifier: GO:0006809
Synonyms: nitric oxide anabolism; nitric oxide biosynthesis; nitric oxide formation; nitric oxide synthesis
Parent terms: is a biosynthetic process; is a nitric oxide metabolic process
Aspect: biological process
Evidence codes: IBA biological aspect of ancestor; IEA electronic annotation

Genes annotated directly (2):
- NOS1 (nitric oxide synthase 1): involved in, IEA; IBA
- NOS2 (nitric oxide synthase 2): involved in, IEA; IBA

Genes annotated directly: involved in, IEA (4):
SPR, NOS3, MTARC1, CYP1B1
